Set: hindbrain neural keel
Species: Danio rerio
Database: FishEnrichr library Anatomy GeneRIF
Set type: genes linked to the term through PubMed papers that mention both

Genes (15):
- mycn (MYCN proto-oncogene, bHLH transcription factor)
- fgf3 (fibroblast growth factor 3)
- hoxb1b (homeobox B1b)
- pcdh19 (protocadherin 19)
- cyp26b1 (cytochrome P450 family 26 subfamily B member 1)
- fgf8a (fibroblast growth factor 8a)
- nectin1a (nectin cell adhesion molecule 1a)
- nectin1b (nectin cell adhesion molecule 1b)
- efnb2a (ephrin B2a)
- epha4a (eph receptor A4a)
- gli2b (GLI family zinc finger 2b)
- cyp26c1 (cytochrome P450 family 26 subfamily C member 1)
- shha (sonic hedgehog signaling molecule a)
- notch1a (notch receptor 1a)
- cdh7a (cadherin 7a)
